# mitocytosis

Organism: Sus scrofa
Source: Gene Ontology annotations
Aspect: biological process
Evidence codes: IBA biological aspect of ancestor; IEA electronic annotation

A migrasome-mediated selective removal of damaged mitochondria process that maintains mitochondrion homeostasis in migrating cells.

Genes annotated directly (2):
- PKD1 (polycystin 1, transient receptor potential channel interacting): involved in, IEA
- EPCIP (exosomal polycystin 1 interacting protein): involved in, IBA; IEA

Identifier: GO:0160040
Parent terms: is a mitochondrion distribution; is a establishment of mitochondrion localization; is a migracytosis
